Inactive rhomboid protein 2 (RHBDF2)
Therapeutic Target Database, literature-reported target

Gene: RHBDF2
Synonyms: iRhom2; Rhomboid veinlet-like protein 6; Rhomboid veinlet-like protein 5; Rhomboid family member 2; Rhomboid 5 homolog 2; RHBDL6; RHBDL5
Class: Peptidase S54 family
Function: Rhomboid protease-like protein which has no protease activity but regulates the secretion of several ligands of the epidermal growth factor receptor. Indirectly activates the epidermal growth factor receptor signaling pathway and may thereby regulate sleep, cell survival, proliferation and migration.

Drugs by highest clinical status
Investigative: Sulforaphane
